# MAP kinase activation in TLR cascade

Organism: Homo sapiens
Source: Harmonizome dataset Reactome Pathways 2014
Set type: pathway

Genes (56):
PPP2R5D, JUN, CREB1, NOD1, IKBKG, DUSP3, MAPK14, IRAK2, ATF1, TAB2, MAPK11, MAP2K7, IRAK1, ATF2, MAP2K3, IL6, RIPK2, MAPKAPK3, MAP3K7, TAB1, DUSP7, MAP2K1, PPP2R1A, MAPK9, PTPN11,
TRAF6, RPS6KA1, JAK2, MAPK10, MAPKAPK2, PPP2CA, DUSP4, MEF2C, RPS6KA2, IL6R, NOD2, CDK1, MAP2K6, JAK1, TAB3, RPS6KA3, RPS6KA5, MAPK7, MAPK1, MAP2K2, DUSP6, PPP2CB, MAPK8, IL6ST, MAP2K4,
PPP2R1B, ELK1, MAPK3, TYK2, MEF2A, FOS

Link: http://www.reactome.org/PathwayBrowser/#/R-HSA-450294
